CRCP (Homo sapiens): relations recorded in curated interaction databases

CRCP interacts with AGR2 (IntAct/BioGRID) [PMID 32296183]; BCCIP (BioGRID) [PMID 26344197]; CALCRL (BioGRID/HPRD) [PMID 10903324]; CBX8 (BioGRID) [PMID 33961781]; CHRAC1 (BioGRID) [PMID 22939629]; CSNK1G3 (BioGRID) [PMID 33961781]; CTPS2 (BioGRID) [PMID 33961781]; CYRIB (BioGRID) [PMID 33961781]; DNAAF10 (BioGRID) [PMID 24981860]; DYNLRB1 (IntAct/BioGRID) [PMID 32296183]; FAM204A (BioGRID) [PMID 33961781]; FTO (BioGRID) [PMID 33961781]; GNAZ (BioGRID) [PMID 33961781]; GPN1 (BioGRID) [PMID 33961781]; GSC2 (IntAct/BioGRID) [PMID 32296183]; H1-1 (BioGRID) [PMID 33961781]; HDAC2 (BioGRID) [PMID 26344197]; HDGFL2 (BioGRID) [PMID 33961781]; HNRNPH1 (BioGRID) [PMID 26760575]; IMPDH1 (BioGRID) [PMID 33961781]; LRIF1 (IntAct/BioGRID) [PMID 32296183]; MED21 (BioGRID) [PMID 24981860]; MED4 (BioGRID) [PMID 24981860]; MGME1 (BioGRID) [PMID 33961781]; MOV10 (BioGRID) [PMID 22658674].
CRCP interacts with MYZAP (BioGRID) [PMID 24981860]; NCS1 (BioGRID) [PMID 33961781]; NDRG1 (BioGRID) [PMID 33961781]; NEK4 (IntAct/BioGRID) [PMID 25798074]; NXF1 (BioGRID) [PMID 22658674]; PCK1 (BioGRID) [PMID 33961781]; PDRG1 (BioGRID) [PMID 24981860]; PFDN2 (BioGRID) [PMID 24981860]; PFDN6 (BioGRID) [PMID 24981860]; PIH1D1 (BioGRID) [PMID 24981860]; POLR1A (BioGRID) [PMID 24981860]; POLR1B (BioGRID) [PMID 24981860]; POLR1C (IntAct/BioGRID) [PMID 22939629, 24981860, 26344197, 28514442, 33558764, 33558766 and 2 more]; POLR1D (IntAct/BioGRID) [PMID 22939629, 24981860, 26344197, 33558764, 33558766, 33961781 and 1 more]; POLR1E (BioGRID) [PMID 24981860]; POLR1G (BioGRID) [PMID 24981860]; POLR1H (BioGRID) [PMID 24981860]; POLR2A (BioGRID) [PMID 24981860]; POLR2B (BioGRID) [PMID 24981860]; POLR2C (BioGRID) [PMID 24981860]; POLR2D (BioGRID) [PMID 24981860]; POLR2E (IntAct/BioGRID) [PMID 24981860, 33558764, 33558766, 35271311]; POLR2F (IntAct/BioGRID) [PMID 24981860, 26344197, 26496610, 33558764, 33558766, 33961781 and 1 more]; POLR2G (BioGRID) [PMID 24981860]; POLR2H (IntAct/BioGRID) [PMID 24981860, 26344197, 33558764, 33558766, 35271311].
CRCP interacts with POLR2I (BioGRID) [PMID 24981860]; POLR2J (BioGRID) [PMID 24981860]; POLR2K (IntAct/BioGRID) [PMID 24981860, 33558764, 33558766, 35271311]; POLR2L (IntAct/BioGRID) [PMID 24981860, 33558764, 33558766, 33961781]; POLR2M (BioGRID) [PMID 24981860]; POLR3A (IntAct/BioGRID) [PMID 22939629, 24981860, 26344197, 33558764, 33558766, 35271311]; POLR3B (IntAct/BioGRID) [PMID 22939629, 24981860, 26344197, 33558764, 33558766, 33674783 and 1 more]; POLR3C (IntAct/BioGRID) [PMID 26344197, 33558764, 33558766, 35271311]; POLR3D (IntAct/BioGRID) [PMID 24981860, 26186194, 28514442, 33558764, 33558766, 33961781 and 1 more]; POLR3E (IntAct/BioGRID) [PMID 24981860, 26344197, 26496610, 28514442, 33558764, 33558766 and 2 more]; POLR3F (IntAct/BioGRID) [PMID 26344197, 33558764, 33558766, 35271311]; POLR3G (IntAct/BioGRID) [PMID 33558764, 33558766, 35271311]; POLR3GL (IntAct/BioGRID) [PMID 28514442, 33961781, 35271311]; POLR3H (IntAct/BioGRID/HPRD) [PMID 12391170, 22939629, 24981860, 33558764, 33558766, 33961781 and 1 more]; POLR3K (IntAct/BioGRID) [PMID 24981860, 26344197, 33558764, 33558766, 33961781]; PPP1R9A (BioGRID) [PMID 33961781]; PRPF40A (BioGRID) [PMID 33961781]; RAMP1 (HPRD) [PMID 11754963]; RAMP2 (HPRD) [PMID 11754963]; RBM12 (BioGRID) [PMID 33961781]; RBM14 (BioGRID) [PMID 33961781]; RBM26 (BioGRID) [PMID 22939629]; RBMXL1 (BioGRID) [PMID 33961781]; RPAP2 (BioGRID) [PMID 24981860]; RPAP3 (BioGRID) [PMID 24981860].
CRCP interacts with RPRD1A (BioGRID) [PMID 24981860]; RPRD1B (BioGRID) [PMID 24981860]; RPRD2 (BioGRID) [PMID 24981860]; RYBP (IntAct/BioGRID) [PMID 34316702]; SHMT2 (BioGRID) [PMID 22658674]; SMARCD2 (BioGRID) [PMID 33961781]; SRC (BioGRID) [PMID 33961781]; TBP (BioGRID) [PMID 35271311]; TCF12 (IntAct/BioGRID) [PMID 25416956]; TRMT1L (BioGRID) [PMID 35271311]; URI1 (BioGRID) [PMID 24981860]; UXT (BioGRID) [PMID 24981860]; VAV2 (IntAct/BioGRID) [PMID 18654987]; ZMIZ2 (IntAct/BioGRID) [PMID 25416956].
CRCP is affected by magnesium(2+) (IntAct) [PMID 14681455, 33558764, 35133940]; zinc(2+) (IntAct) [PMID 14681455, 33558764, 35133940].
CRCP is in a complex with POLR1C (IntAct) [PMID 14681455, 33558764, 35133940]; POLR1D (IntAct) [PMID 14681455, 33558764, 35133940]; POLR2E (IntAct) [PMID 14681455, 33558764, 35133940]; POLR2F (IntAct) [PMID 14681455, 33558764, 35133940]; POLR2H (IntAct) [PMID 14681455, 33558764, 35133940]; POLR2K (IntAct) [PMID 14681455, 33558764, 35133940]; POLR2L (IntAct) [PMID 14681455, 33558764, 35133940]; POLR3A (IntAct) [PMID 14681455, 33558764, 35133940]; POLR3B (IntAct) [PMID 14681455, 33558764, 35133940]; POLR3C (IntAct) [PMID 14681455, 33558764, 35133940]; POLR3D (IntAct) [PMID 14681455, 33558764, 35133940]; POLR3E (IntAct) [PMID 14681455, 33558764, 35133940]; POLR3F (IntAct) [PMID 14681455, 33558764, 35133940]; POLR3G (IntAct) [PMID 14681455, 33558764, 35133940]; POLR3GL (IntAct) [PMID 14681455, 33558764, 35133940]; POLR3H (IntAct) [PMID 14681455, 33558764, 35133940]; POLR3K (IntAct) [PMID 14681455, 33558764, 35133940].